Organism: Xenopus laevis
Source: Gene Ontology annotations
Aspect: molecular function
Evidence codes: IEA electronic annotation

Genes annotated directly: enables, IEA (9):
- fetub.L (fetuin B L homeolog)
- c3.L (complement C3 L homeolog)
- a2ml3a.L (alpha-2-macroglobulin like 3a gene 1 L homeolog)
- c4a.L (complement C4A (Rodgers blood group) L homeolog)
- psmf1.L
- kng1.S (kininogen 1 S homeolog)
- ovos5d.L (ovostatin 5D L homeolog)
- a2m.S (alpha-2-macroglobulin S homeolog)
- kng1.L (kininogen 1 L homeolog)

Further genes annotated to more specific terms (64):
- cst3.S (cystatin C S homeolog)
- rarres1.L (retinoic acid receptor responder (tazarotene induced) 1 L homeolog)
- aplp2.S (amyloid beta (A4) precursor-like protein 2 S homeolog)
- serpine1.L
- serpina1.L
- serpinb1.L (serpin family B member 1 L homeolog)
- itih2.L
- col6a3.L (collagen type VI alpha 3 chain L homeolog)
- serpinb10.S
- serpine2.L
- itih5.L
- col7a1.L (collagen type VII alpha 1 chain L homeolog)
- app.L (amyloid beta precursor protein L homeolog)
- serpinb6.L (serpin family B member 6 L homeolog)
- spink2.L
- itih5.S
- serpinf2.S
- tfpi2.L
- tfpi2.S
- birc7.S (baculoviral IAP repeat containing 7 S homeolog)
- serpinb4.L
- serpini1.S (serpin family I member 1 S homeolog)
- serpinb1.S (serpin family B member 1 S homeolog)
- itih2.S
- wfikkn2.L (WAP, follistatin/kazal, immunoglobulin, kunitz and netrin domain containing 2 L homeolog)
- spint1.L
- serpinc1.S
- serpina6.L (serpin family A member 6 L homeolog)
- lxn.L (latexin L homeolog)
- col7a1.S (collagen type VII alpha 1 chain S homeolog)
- serpind1.S
- serpina3k.L
- cst3.L (cystatin C L homeolog)
- serpine2.S
- serpinf2.L
- serpini2.L
- serpinh1.S
- timp1.S
- hrg.L (histidine rich glycoprotein L homeolog)
- aplp2.L (amyloid beta (A4) precursor-like protein 2 L homeolog)
- rarres1.S (retinoic acid receptor responder (tazarotene induced) 1 S homeolog)
- timp3.S
- spink2.S
- fetub.S (fetuin B S homeolog)
- timp1.L
- spint2.L
- crim1.L (cysteine rich transmembrane BMP regulator 1 (chordin-like) L homeolog)
- serpinb5.S
- serpind1.L
- serpinf1.L
- serpina3.L
- ctsf.L (cathepsin F L homeolog)
- lxn.S (latexin S homeolog)
- serpini1.L (serpin family I member 1 L homeolog)
- cst7.S (cystatin F S homeolog)
- serpinb5.L
- cst7.L (cystatin F L homeolog)
- ambp.L (alpha-1-microglobulin/bikunin precursor L homeolog)
- timp2.L
- serpina1.S
- serpinh1.L
- serpinc1.L
- crim1.S (cysteine rich transmembrane BMP regulator 1 (chordin-like) S homeolog)
- timp3.L

GO term: endopeptidase inhibitor activity
Binds to and stops, prevents or reduces the activity of an endopeptidase.
Identifier: GO:0004866
Parent terms: is a peptidase inhibitor activity; is a endopeptidase regulator activity
Child terms with annotated genes: serine-type endopeptidase inhibitor activity (47); cysteine-type endopeptidase inhibitor activity (11); metalloendopeptidase inhibitor activity (9)
